Organism: Homo sapiens
Source: TransmiR v3, ChIP-seq

Level 1: binding at a predicted promoter (184):
hsa-mir-5002 hsa-mir-422a hsa-mir-25 hsa-mir-8066 hsa-mir-5584 hsa-mir-1250 hsa-mir-6772 hsa-mir-3184 hsa-mir-1302-3 hsa-mir-6775 hsa-mir-670 hsa-mir-6870 hsa-mir-153-1 hsa-mir-4444-1 hsa-mir-3908 hsa-mir-4800 hsa-mir-144 hsa-mir-550a-3 hsa-mir-6529 hsa-mir-6780b hsa-mir-10392 hsa-mir-3180-3 hsa-mir-1288 hsa-mir-6073 hsa-mir-6728
hsa-mir-614 hsa-mir-4796 hsa-mir-12130 hsa-mir-5692c-2 hsa-mir-3913-2 hsa-mir-940 hsa-mir-196a-1 hsa-mir-563 hsa-mir-21 hsa-mir-130b hsa-mir-5687 hsa-mir-604 hsa-mir-6770-1 hsa-mir-6501 hsa-mir-1302-2 hsa-mir-6089-1 hsa-mir-6833 hsa-mir-10397 hsa-mir-12135 hsa-mir-335 hsa-mir-4757 hsa-mir-1255a hsa-mir-2467 hsa-mir-5088 hsa-mir-1183
hsa-mir-146b hsa-mir-10396a hsa-mir-3909 hsa-mir-3180-1 hsa-mir-6080 hsa-mir-548v hsa-mir-93 hsa-mir-4793 hsa-mir-6755 hsa-mir-11401 hsa-mir-4633 hsa-mir-12132 hsa-mir-3134 hsa-mir-4441 hsa-mir-1301 hsa-mir-486-1 hsa-mir-219a-1 hsa-mir-1199 hsa-mir-564 hsa-mir-3650 hsa-mir-4795 hsa-mir-548e hsa-mir-139 hsa-mir-6724-3 hsa-mir-497
hsa-mir-4751 hsa-mir-326 hsa-mir-5696 hsa-mir-5004 hsa-mir-3190 hsa-mir-6513 hsa-mir-1271 hsa-mir-3921 hsa-mir-617 hsa-mir-2355 hsa-mir-455 hsa-mir-7845 hsa-mir-338 hsa-mir-1538 hsa-mir-301b hsa-mir-658 hsa-mir-10399 hsa-mir-34a hsa-mir-559 hsa-mir-3927 hsa-mir-634 hsa-mir-195 hsa-mir-3680-2 hsa-mir-202 hsa-mir-6511a-1
hsa-mir-3145 hsa-mir-9898 hsa-mir-6506 hsa-mir-1302-9 hsa-mir-6505 hsa-mir-4638 hsa-mir-551b hsa-mir-760 hsa-mir-5704 hsa-mir-548n hsa-mir-4522 hsa-mir-568 hsa-mir-3153 hsa-mir-943 hsa-mir-6859-2 hsa-mir-26a-2 hsa-mir-4716 hsa-mir-26a-1 hsa-mir-4678 hsa-mir-4754 hsa-mir-6083 hsa-mir-129-2 hsa-mir-10396b hsa-mir-12122 hsa-mir-8065
hsa-mir-12136 hsa-mir-4256 hsa-mir-1302-10 hsa-mir-8075 hsa-mir-320e hsa-mir-5188 hsa-mir-1234 hsa-mir-451a hsa-mir-7-2 hsa-mir-4659a hsa-mir-618 hsa-mir-4516 hsa-mir-6871 hsa-mir-657 hsa-mir-5787 hsa-mir-6753 hsa-mir-1302-5 hsa-mir-3609 hsa-mir-3137 hsa-mir-3913-1 hsa-mir-4660 hsa-mir-6724-4 hsa-mir-4732 hsa-mir-4520-2 hsa-mir-942
hsa-mir-3155a hsa-mir-3646 hsa-mir-1179 hsa-mir-106b hsa-mir-9986 hsa-mir-10393 hsa-mir-5708 hsa-mir-4737 hsa-mir-3677 hsa-mir-4440 hsa-mir-6796 hsa-mir-1289-1 hsa-mir-8076 hsa-mir-4514 hsa-mir-6730 hsa-mir-548f-3 hsa-mir-5693 hsa-mir-3648-2 hsa-mir-5690 hsa-mir-7-3 hsa-mir-3180-4 hsa-mir-10394 hsa-mir-3661 hsa-mir-197 hsa-mir-582
hsa-mir-6854 hsa-mir-626 hsa-mir-3678 hsa-mir-6740 hsa-mir-938 hsa-mir-6770-3 hsa-mir-5703 hsa-mir-6835 hsa-mir-6889

Level 2: binding at a promoter supported by high-throughput data (299):
hsa-mir-1268b, hsa-mir-499a, hsa-mir-1293, hsa-mir-762, hsa-mir-647, hsa-mir-4512, hsa-mir-4644, hsa-mir-6809, hsa-mir-6766, hsa-mir-4306, hsa-mir-3135a, hsa-mir-3140, hsa-mir-548a-3, hsa-mir-4449, hsa-mir-548aa-2, hsa-mir-933, hsa-mir-939, hsa-mir-103a-2, hsa-mir-3121, hsa-mir-6859-1, hsa-mir-3655, hsa-mir-1302-11, hsa-mir-4315-1, hsa-mir-7851, hsa-mir-5091,
hsa-mir-1248, hsa-mir-4771-2, hsa-mir-5706, hsa-mir-4506, hsa-mir-664a, hsa-mir-4655, hsa-mir-3128, hsa-mir-761, hsa-mir-6776, hsa-mir-6779, hsa-mir-3146, hsa-mir-3615, hsa-mir-6819, hsa-mir-6840, hsa-mir-6862-2, hsa-mir-627, hsa-mir-6818, hsa-mir-4774, hsa-mir-1914, hsa-mir-340, hsa-mir-4668, hsa-mir-621, hsa-mir-30c-1, hsa-mir-4685, hsa-mir-4723,
hsa-mir-1343, hsa-mir-6852, hsa-mir-4722, hsa-mir-4519, hsa-mir-4511, hsa-mir-6802, hsa-mir-6853, hsa-mir-562, hsa-mir-4646, hsa-mir-5585, hsa-mir-6734, hsa-mir-3160-1, hsa-mir-6844, hsa-mir-423, hsa-mir-877, hsa-mir-6804, hsa-mir-593, hsa-mir-4721, hsa-mir-5006, hsa-mir-4438, hsa-mir-548at, hsa-mir-567, hsa-mir-6859-3, hsa-mir-553, hsa-mir-640,
hsa-mir-1273c, hsa-mir-4761, hsa-mir-6739, hsa-mir-4639, hsa-mir-3179-1, hsa-mir-3132, hsa-mir-3142, hsa-mir-4741, hsa-mir-4785, hsa-mir-6855, hsa-mir-1302-4, hsa-mir-99b, hsa-mir-484, hsa-mir-4523, hsa-mir-1539, hsa-mir-4503, hsa-mir-4663, hsa-mir-5001, hsa-mir-3173, hsa-mir-3691, hsa-mir-6837, hsa-mir-6849, hsa-mir-3658, hsa-mir-6761, hsa-mir-628,
hsa-mir-4515, hsa-mir-320a, hsa-mir-2277, hsa-mir-3942, hsa-mir-6514, hsa-mir-6735, hsa-mir-5000, hsa-mir-3064, hsa-mir-4498, hsa-mir-548o-2, hsa-mir-5090, hsa-mir-586, hsa-mir-4647, hsa-mir-1291, hsa-mir-579, hsa-mir-3651, hsa-mir-642a, hsa-mir-4786, hsa-mir-3618, hsa-mir-5582, hsa-mir-5682, hsa-mir-6749, hsa-mir-147b, hsa-mir-6816, hsa-mir-6890,
hsa-mir-548aw, hsa-mir-4315-2, hsa-mir-580, hsa-mir-6824, hsa-mir-6846, hsa-mir-1276, hsa-mir-4504, hsa-mir-6789, hsa-mir-4804, hsa-mir-4707, hsa-mir-7110, hsa-mir-4699, hsa-mir-5010, hsa-mir-5581, hsa-mir-550a-2, hsa-mir-4676, hsa-mir-4263, hsa-mir-3133, hsa-mir-4485, hsa-mir-648, hsa-mir-6806, hsa-mir-6838, hsa-mir-4323, hsa-mir-591, hsa-mir-6866,
hsa-mir-1278, hsa-mir-95, hsa-mir-378d-2, hsa-mir-6877, hsa-mir-548b, hsa-mir-4779, hsa-mir-2116, hsa-mir-6079, hsa-mir-659, hsa-mir-609, hsa-mir-922, hsa-mir-548ac, hsa-mir-2909, hsa-mir-6882, hsa-mir-3680-1, hsa-mir-1306, hsa-mir-3115, hsa-mir-6748, hsa-mir-491, hsa-mir-576, hsa-mir-588, hsa-mir-4499, hsa-mir-6856, hsa-mir-8055, hsa-mir-1253,
hsa-mir-1236, hsa-mir-6750, hsa-mir-6511b-2, hsa-mir-6839, hsa-mir-4434, hsa-mir-6781, hsa-mir-6803, hsa-mir-7106, hsa-mir-555, hsa-mir-4744, hsa-mir-3692, hsa-mir-548d-1, hsa-mir-30e, hsa-mir-1296, hsa-mir-4680, hsa-mir-4651, hsa-mir-1292, hsa-mir-550a-1, hsa-mir-623, hsa-mir-3936, hsa-mir-4642, hsa-mir-1825, hsa-mir-3614, hsa-mir-3125, hsa-mir-5094,
hsa-mir-3139, hsa-mir-632, hsa-mir-7111, hsa-mir-624, hsa-mir-603, hsa-mir-6843, hsa-mir-7108, hsa-mir-378g, hsa-mir-6827, hsa-mir-4709, hsa-mir-1322, hsa-mir-1303, hsa-mir-6874, hsa-mir-6070, hsa-mir-4730, hsa-mir-1226, hsa-mir-3157, hsa-mir-1908, hsa-mir-4777, hsa-mir-7161, hsa-mir-6832, hsa-mir-6864, hsa-mir-6515, hsa-mir-4784, hsa-mir-1266,
hsa-mir-4755, hsa-mir-8086, hsa-mir-6516, hsa-mir-4742, hsa-mir-3136, hsa-mir-6848, hsa-mir-6869, hsa-mir-3662, hsa-mir-5089, hsa-mir-6125, hsa-mir-3917, hsa-mir-4467, hsa-mir-30b, hsa-mir-6862-1, hsa-mir-3654, hsa-mir-4308, hsa-let-7e, hsa-mir-4257, hsa-mir-4453, hsa-mir-4657, hsa-mir-5047, hsa-mir-146a, hsa-mir-578, hsa-mir-6812, hsa-mir-4448,
hsa-mir-3192, hsa-mir-4720, hsa-mir-6717, hsa-mir-3189, hsa-mir-636, hsa-mir-3116-1, hsa-mir-1287, hsa-mir-937, hsa-mir-4422, hsa-mir-558, hsa-mir-8085, hsa-mir-128-1, hsa-mir-3193, hsa-mir-378j, hsa-mir-6861, hsa-let-7i, hsa-mir-589, hsa-mir-3150a, hsa-mir-3179-4, hsa-mir-1273d, hsa-mir-6741, hsa-mir-4782, hsa-mir-1227, hsa-mir-3684, hsa-mir-324,
hsa-mir-548ar, hsa-mir-625, hsa-mir-3177, hsa-mir-5588, hsa-mir-125a, hsa-mir-4470, hsa-mir-6512, hsa-mir-5009, hsa-mir-6868, hsa-mir-30d, hsa-mir-1285-1, hsa-mir-6721, hsa-mir-4738, hsa-mir-6780a, hsa-mir-544b, hsa-mir-4727, hsa-mir-765, hsa-mir-6810, hsa-mir-3652, hsa-mir-101-2, hsa-mir-3939, hsa-mir-630, hsa-mir-5697, hsa-mir-6865

Transcription factor: ZNF48 (zinc finger protein 48)
